Organism: Xenopus tropicalis
Source: Alliance of Genome Resources disease annotations
Evidence codes: IEA electronic annotation

Associated genes (1):
- meiob (meiosis specific with OB domains): implicated via orthology, IEA based on MEIOB (Hsa)

Disease: spermatogenic failure 22
A spermatogenic failure that is characterized by autosomal recessive inheritance of spermatocyte maturation arrest resulting in azoospermia that has material basis in mutation in the MEIOB gene on chromosome 16p13.
Identifier: DOID:0070177
Synonyms: SPGF22
Parent terms: is a autosomal recessive disease; is a spermatogenic failure; is a azoospermia
